ZFP92 (ZFP92 zinc finger protein)
Homo sapiens, ChEA3 tissue library, muscle

Content: genes co-expressed with the factor in samples of this tissue

Co-expressed genes (300):
LMAN1L, C3orf85, GS1-600G8.4, RP11-1223D19.2, REG3A, TMEM247, RP11-343C2.7, CEACAM20, UOX, PPP1R2P1, GIMD1, RP11-15B24.3, AC025263.3, CPLX3, SRD5A2, SIGLEC22P, GLUD1P6, TDH, RNASE2, IGHE, ANTXRLP1, RP5-937E21.8, ANTXRL, RP11-262H14.11, RP11-343C2.9,
RNASE7, RP11-433C9.3, RP11-73B2.6, AC004381.8, ANKRD62P1, OR7E101P, PSPC1P1, RP4-614O4.11, C11orf97, HSFY2, AC005779.2, PDZK1P1, MUC22, CTD-2285G11.1, SAA2-SAA4, FAM25BP, XX-FW81066F1.2, AC090958.5, RP11-505K9.4, PFN1P3, GJB4, CYP4A26P, VPS11, RP11-403I13.4, MRPL35P3,
CYP4F2, RP3-465N24.5, RP11-848G14.2, RP11-382B18.5, RP11-508N22.9, RP11-369J21.13, MS4A15, RNF186, RP11-1221G12.2, DEFB109B, SMIM2, SFTA2, RP11-204M4.2, TCL1B, RP11-322N21.2, OOSP1, RP11-586K12.13, ATXN3L, MT1X, IMPA1P1, ENPP7P3, RP11-213G2.1, CLEC20A, PGBD4P3, AL365273.1,
PARP4P3, FAM187B2P, FAM25A, CTD-2547E10.6, AC144568.4, SIGLEC6, RP11-131M6.1, DEFB109D, RP11-81A22.5, PPP1R2, MIPEPP3, KRTAP5-2, PKD1L3, CTC-479C5.6, NME2P1, HLA-DRB6, YTHDF3, CSPG4P5, RP11-50E11.2, SPDYE18, CTD-2313N18.7, TRIM26BP, RP11-55J15.2, MGAM2, RP11-402G3.5,
BP-2171C21.2, PPP1R2P2, RP11-106M3.2, IFITM4P, LINC00674, RP11-697N18.3, WHR1B, RP11-77K12.5, OR5H5P, HSD3B1, HCG22, RP11-141C7.5, PRSS2, TMEM61, AC007389.1, ESRRAP2, RP11-322E11.6, RP11-96L14.7, UBE2Q2P6, RNY4P13, ACR, SPTLC1P1, OR5BT1P, CD99P1, C3orf86P,
DEFB131A, SMURF2P1, RP11-23J9.7, CCDC196, PPP1R2P6, PIK3R6, PRSS51, AC003958.1, KRT41P, RP11-795F19.5, RNF2P1, GS1-259H13.13, RP11-403P17.5, HCG27, RP11-69H7.2, RP11-192N10.2, FCGR1A, RP11-885B4.2, RP11-475I24.9, CHST4, RP11-84A14.6, OR5BK1P, RP11-248C1.3, NBPF5P, RP11-1223D19.1,
RP11-440I14.4, OR4A40P, XXBAC-BPG32J3.20, RAB40AL, RP11-119D9.4, GRAMD4P2, ACMSD, AC010547.9, GOLGA8M, SNX18P26, PFN1P4, SNX18P2, SULT1A3, RPS21P4, ACSM4, CELF6, POLDIP2, LILRA3, AGAP10P, ABHD16A, XXBAC-BPG181B23.6, CALHM6, RP11-741G21.1, ENPP7P4, OR6E1P,
ALPP, AGAP13P, ZBTB45P1, RP11-236F9.2, CTD-2666L21.1, PGA4, CYP2G1P, RP11-474N8.9, RP11-553K23.2, GJA9, RP11-294C11.9, OR4N2, RP11-403I13.9, RP11-763B22.3, RPSAP41, TEX21P, AC018804.6, OR8T1P, AC009120.3, RP11-746M1.8, RP11-407P15.1, ULK4P2, CYP4F25P, AP002884.2, ATE1OSP,
RAB44, RP11-529I21.2, LA16C-306E5.2, MISFA, NUPR2, KRT18P12, RP11-104G3.2, NR2E3, MOXD2P, AC131097.4, AC005255.5, PTCHD3P1, TRDC, GLUD1P3, E2F4, RP11-274B21.13, UBE2Q2P16, AC090774.2, HMGN2P27, RP13-644M16.4, KCNE2, FRG2KP, CSPG4P3Y, RP11-346J10.2, CSPG4P4Y,
ABCB1, IDSP1, RP11-113K21.3, DPPA2P4, EEF1DP2, AC243587.1, HMGN2P5, RP11-844P9.2, RP11-303G3.6, DEFB109A, RP11-145E5.5, AC016582.2, H3P4, GPR146, TRGV3, CEP164P1, SPINK7, RP11-166N6.3, RP11-335G20.7, CYP2G2P, TMED6, RP11-294C11.11, RNASE3, TRGV4, GPR79P,
SEPTIN14P19, LINC00431, NOL12, MICE, CFAP99, KIZ, TPTE2P3, PAIP2, RP11-402G3.3, RP11-206L10.8, CTC-295J13.3, RP11-119F19.4, HMGN2P20, FAM74A3, NUP210P3, RP11-466P24.5, SCAMP1, FAM91A3P, PGA5, AC092835.2, GRIFIN, TSSK1A, RP11-43F13.1, RP11-686G8.1, TP53TG3D,
CCL27, TRGV2, NPM1P23, NFATC3, LMO7DN, RP11-157L3.6, RP11-58C22.1, TMEM238L, KIF28P, OR2C3, ENDOU, RP11-574K11.31, RP11-702H23.2, GLUD1P2, TMEM139, NKX6-2, HLA-J, C20orf204, TEX12, RP11-495P10.10, ACKR5, RP11-536P16.4, RP11-6L6.2, RP11-672F9.1, REP15
